# sarcoglycan complex

Organism: Danio rerio
Source: Gene Ontology annotations
Aspect: cellular component
Evidence codes: IBA biological aspect of ancestor; IEA electronic annotation

A protein complex formed of four sarcoglycans plus sarcospan; there are six known sarcoglycans: alpha-, beta-, gamma-, delta-, epsilon- and zeta-sarcoglycan; all are N-glycosylated single-pass transmembrane proteins. The sarcoglycan-sarcospan complex is a subcomplex of the dystrophin glycoprotein complex, and is fixed to the dystrophin axis by a lateral association with the dystroglycan complex.

Genes annotated directly (4):
- sgca (sarcoglycan, alpha): part of, IEA
- sgcd (sarcoglycan, delta (dystrophin-associated glycoprotein)): part of, IEA
- sgce (sarcoglycan, epsilon): part of, IEA; IBA
- sgcg (sarcoglycan, gamma): part of, IEA; IBA

Identifier: GO:0016012
Synonyms: sarcoglycan-sarcospan complex
Parent terms: is a plasma membrane protein complex; part of dystroglycan complex
